Gene set: hypercalcemia
Species: Homo sapiens
Database: Harmonizome dataset DISEASES Text-mining Gene-Disease Association Evidence Scores
Set type: disease
Association: gene-disease associations from automated text-mining of biomedical literature
Measurement: association by text-mining

Genes (154):
PTH, PTHLH, CASR, CALCA, ALPP, ALPL, ALPG, VDR, BGLAP, PDLIM1, MEN1, ALB, CYP27B1, FGF23, STC1, CYP24A1, AP2S1, PTH1R, CDC73, TNFRSF11B, GAST, MGAM, TNFSF11, TRPV5, KL,
AVP, EMP1, IL6, ACE, IL1A, B2M, POMC, GC, ACP3, TRPV6, SLC34A1, SST, CD79A, KNTC1, ELN, TNFRSF11A, RET, REN, FBN2, SEPTIN4, CHGA, IL1B, S100G, AHSG, CALB1,
TGFB1, CALCR, NEK8, MGP, PRL, AQP2, INS, SPTA1, GCG, TNF, CALN1, TRPV4, KHDRBS3, GASK1B, NIPBL, TRH, CD4, IL2, SPINK1, PPY, NPSR1, NMD3, POLI, GNA11, ENO2,
SPTBN1, RNF115, LTA, DNAH8, IGF1, VPS41, XPO4, GTF2I, OAF, SPP1, CCL3, COL1A2, SLC34A3, ASRGL1, RTP2, THRAP3, PHEX, NLE1, COPG1, TCF4, LIMK1, LYZ, VCY, VCY1B, CA1,
MTDH, STC2, PTH2, CD38, ESR1, CARS1, TCF3, TG, FDPS, CCK, FGF1, NIM1K, AFP, H1-4, NLRP7, KRT37, GHRH, CSF2, NPPA, CCND1, SLC15A3, VIP, UBA52, BCL7B, CALM3,
CALM2, CALM1, LDHD, ETS1, HDAC11, NFATC1, TBL2, PDXP, MSMB, CRP, TPCN2, PRKCZ, SNX10, HIP1, RPS19BP1, EFL1, IL2RA, MIR4315-1, MIR4315-2, KLK3, KRT38, HRAS, CRH, UBB, CA13,
ALX1, BAZ1B, GPRC6A, CASP3
